Organism: Saccharomyces cerevisiae S288C
Source: Gene Ontology annotations
Aspect: molecular function
Evidence codes: IPI physical interaction

Genes annotated directly (2):
- MYO1 (myosin 1): enables, IPI with MLC1 (has input MLC1) PMID:11082046
- IQG1 (Iqg1p): enables, IPI with MLC1 (has input MLC1) PMID:11082046

GO term: myosin II light chain binding
Binding to a light chain of a myosin II complex.
Identifier: GO:0032033
Parent terms: is a myosin light chain binding; is a myosin II binding
